Organism: Gallus gallus
Source: Gene Ontology annotations
Aspect: biological process
Evidence codes: IEA electronic annotation

Genes annotated directly (1):
- CACNA1H (calcium voltage-gated channel subunit alpha1 H): involved in, IEA

GO term: aldosterone biosynthetic process
The chemical reactions and pathways resulting in the formation of aldosterone, a corticosteroid hormone that is produced by the zona glomerulosa of the adrenal cortex and regulates salt (sodium and potassium) and water balance.
Identifier: GO:0032342
Parent terms: is a C21-steroid hormone biosynthetic process; is a mineralocorticoid biosynthetic process; is a aldosterone metabolic process; is a primary alcohol biosynthetic process; is a ketone biosynthetic process; is a aldehyde biosynthetic process; is a olefinic compound biosynthetic process
